Structure: presumptive prescutum
Species: Drosophila melanogaster
Database: Alliance of Genome Resources curated wild-type expression
Description: Region of the wing disc that will develop into the prescutum.
Identifier: FBbt:00007641
Parent terms: is a anlage; is a cuboidal/columnar epithelium; part of mesothoracic tergum primordium

Genes expressed here (1):
- Ten-m (Tenascin major): (wandering third instar larval stage, immunohistochemistry) PMID:9142491
